Organism: Homo sapiens
Source: Harmonizome dataset GeneRIF Biological Term Annotations
Set type: biological term
Association: gene-biological term associations from literature-supported statements describing functions of genes
Measurement: association by literature curation

Genes (1324):
ELAVL1 STAG2 HCFC1 HLA-B CCNE1 MPO RUNX2 SOCS3 NCOR1 PDGFA MAPKAPK5 PIP5K1C RAF1 DGKI CCDC88A EPCAM PLXND1 AXIN1 IFNL3 MST1 IGFBP1 PTK2 LMNA MMP13 AXL
BMPR1A LCE3C PLD2 TNFRSF8 GNAS CCN1 NAT2 SQSTM1 FAS GUCY2C ETV4 GRIK3 ENPP2 NPR3 KLC2 CCDC6 CLDN5 MAP2K1 GNAI1 TNFSF10 GHRL MAPT VEGFA CRTC2 IFNA1
MIR143 TRAF3 FBXW7 IL23A MYB LRP6 BAP1 CDC25C TNFSF12 NUP214 SCN1A STAT2 SMAD2 VKORC1 ITGB3 PTPN6 MIR144 NFIB RNF31 TGFBI ATP7A VAV1 VIM S100B MIR449A
NES APOC3 CHEK1 EGFR PLCG1 TRRAP MIF ALK THRB CD40LG BDKRB1 GDAP1 AOC3 CAV3 TBXT ITPRID2 CDCA8 ITGAV FN1 PSME3 ST14 PRKG2 STAT3 NECTIN1 NFYA
KCNJ11 TBXA2R THY1 SFTPA1 BRCA1 TNFRSF11A STIM1 MED12 TIMP2 TICAM1 PPME1 GIP CHST6 KPNA2 RHOA JAK3 ESR2 AKAP13 CDC37 CCL2 FADD ATXN2 MIR155 TNFAIP3 PHC1
GSX2 PAK5 ERBB2 PLA2G4A ULK1 RAB6A KCNMA1 KSR1 GSTM1 HIF1A OSCAR NF1 SLAMF7 CDKN1A CA9 IGF2 GBE1 MIR26A1 HTR2A HTATSF1 MYD88 ETV1 SUMO1 GNAQ PRDM1
KCNA5 ETV6 CEBPA EIF2A STAT1 S1PR4 SCNN1G DROSHA TJP1 STAT5B DDX56 FUT7 GUCA1A COL1A2 NR2F1 APEX1 NR1H3 COL18A1 PIK3CB CD44 ECE1 IRF4 BMP7 RHOG DLG4
HDAC4 GSK3B IL4 GATM TPCN2 RAB11A PPRC1 FLT3 XIAP ECEL1 MMP3 HSPB1 DSPP MADD MTDH LILRB1 POLE PARP2 ZEB1 BDNF DRD4 TAL1 CIC WT1 NOS3
VDAC1 SPIN1 NUCLEOLIN CCL21 PNKP IL10RB FGFR1 SLC31A1 PAWR ERO1A MUC1 SAA1 ROBO1 CYP2C8 AKR1A1 COL1A1 SIRT1 HTL HNF1B SUPT16H CLIC1 NUMB MTAP MIR204 PLAG1
MAP3K13 PNPLA3 APOH POLB LDLR NFKB1 MMP7 BAX TTR WRN CXCL12 FLCN DNAJB1P1 ABCA1 MDK TGM3 KLK7 POSTN PABPC1 HMGB3 HHEX USF1 CCL5 IL27RA AGO2
TCF7L2 PTPN11 RPL13A ATF4 MIR31 SELP IL18 EPB41 EPO TAS1R3 CBFA2T3 PPP6C CTSS CETP NFIA APOB POLL SIRT2 EDNRB PROC CX3CR1 AICDA ALDH2 LCK HLA-G
TMPRSS11D HJV CHRM4 EPHB2 MIR193A IKBKE FHIT SLC6A4 BECN1 TP53BP1 GRAP2 ICAM3 SRPK1 SOD2 NKX2-1 EPOR NET1 RABL2A BAK1 VHL LRIF1 GP1BA PMAIP1 CHRNA4 VWF
FCER2 MED14 PAX2 DRD2 HEXIM1 BCL6 CTNNAL1 UNC13D SLC6A3 MMP8 MAPK1 MMP9 E2F1 DICER1 MIR16-1 NCOA2 PTGER2 LRP1 NR3C2 IGFBP2 COL3A1 ITGA7 GRHL2 HSPA5 CSRP3
NF2 EPM2A MKNK1 EDNRA TGFB1 CDC42BPA PTPN1 FGFR2 RUVBL2 KCNH2 RNF168 FGFR1OP2 GABRA3 PLAT ITGAM KIT FCMR KDM3A CAMK2A NGFR ZW10 FPR3 ALS2 PRNP CAPN2
TOP1 JUP BCL2 KRT5 RO60 NEDD4 EDN1 MAPK14 IRF6 MYCN P2RY6 IL15 SMAD7 ALOX15 ITGA3 MIR92A1 NFASC CCN2 CPT1C BMPR1B SLCO1B3 SLC16A1 SFN VPS45 LPL
PDCD1 CD28 LIG3 MXI1 MPL HTR4 NPC1 CHRM3 SLC5A8 LMNB1 SLC12A3 MIR19B1 CYTH1 CASP14 S100A9 AGTR1 CTNNBIP1 ATR SLC5A1 A2M UBE3A PLAUR HTR3A PSMC3 AGRP
LRRK2 MASP1 CASP2 CDH1 CD2AP ATM PLA2G2A SRSF1 VDR CX3CL1 AHR TIMP1 HOXA9 CLP1 LCT ITCH GPX2 B2M IRAK1 IL13 STAT6 EXTL3 PRKCE PRKCB GHR
PTPRC MIR187 TEK PEX7 CYP2E1 MTOR IL2 SIM1 PLA2G7 H2AX LAMP2 STX16 PLXNA1 RASGRP1 HMGB1 FZD9 ATF5 ITGA6 WAS IL1RAPL1 EGR1 MYT1L MAPKAPK2 PAK1 PTCH1
SMARCA5 CREB1 WFS1 PECAM1 CENPE NOTCH3 CGB3 CHCHD4 WNT2 NCKAP1L HMMR IL1B CBL LETM1 ERBB3 MX1 KIR2DL3 PPM1D DDB2 RXFP1 PPP1CC TSC22D3 ARHGAP18 NOS2 DHFR
CHMP1B RUNX1 PPARD IRGM HSF1 GLIS1 GUCY1A1 SLC19A1 LOX ENG ONECUT1 F3 BCL10 BMI1 S100A4 FKBP5 BMP6 SHC1 SOX5 CCNA1 FPR1 PRL MAP3K5 PKD2 SRPK2
CASR CDX2 MBD5 IL32 STK38L BUB3 MMP1 MIR27A MIR125B1 CYB5B KDM5A P2RY2 SEMA3A IL17A LGALS3 CXCL8 PLP1 SH3KBP1 CYP19A1 HLA-DQA1 XPO1 GRIN2B PITX2 NCF2 TNFRSF1A
ADD1 FHL1 CD151 PTPRJ DPYD CYP2C9 HDAC3 IL17RA MIR145 TP63 MALT1 TRIM28 APOA1 PRKAB1 IGF1 L1CAM IFNG PML KLF6 CHI3L1 PIK3CA ELANE NOL4L FEN1 MAML2
HSPBP1 MFAP4 DDIT4 FREM1 CES1 CD47 PELP1 OTC CTCF ECT2 MACROH2A1 TXNIP RAB7A PHKG2 GABRA1 TRIO PGF CCAR2 PTAFR CLTRN ADIPOQ SUPT4H1 TNFRSF11B RRAS DDX6
ID4 ORAI1 CASP8 PLXNA2 PPARA RANBP2 ATP6V1F TRPV1 ADH1B PLAU PER3 LEP MTTP SOD1 CD14 PDGFB CAV1 PDCD4 SLC41A1 MMP2 PTHLH IL9 APP RGS19 MIR21
PRG4 PRKDC SLC2A3 SRC ERN1 COPS2 CDKN3 NOX4 FRA11F EDN3 POU2F3 TCF4 MALAT1 FGF2 TRO KCNQ2 KLF9 ABCC11 CYP2D6 PRKACA MS4A1 RPA1 NLRP3 PSMG1 SMCHD1
BNIP3 BRAF EDEM1 PTTG1 LIN28A NFATC1 PLD1 CYB5A CCR5 RETN CTSD HBB FOXP2 NUP98 RET SMAD3 KDM1A RPS6KB1 CCK CCT3 GJB2 PPARG ELN GABRB3 DCC
CALCA KCNQ1 HBEGF SMAD4 PPP2CA MLLT1 SERPINE1 RECQL FABP4 PON1 POLD1 RYR1 SERPINF1 BCL3 FOXO1 PLCB1 TNFRSF10B MIRLET7B IGH CD83 ANGPT2 HLA-DRB1 GSTP1 TIA1 NOD2
KAT5 PRKCG WT2 AGT RPL3 MYOC HBA2 DCSTAMP CFTR SP1 NCK1 CREBBP WASL GAS6 TNNI3 CREG1 HNRNPK SMARCA4 GDF5 ZNF804A MAOA MAPK3 SORT1 REPIN1 MIRLET7A1
TWIST2 PVT1 GFAP IFNB1 DDX17 HTR6 NTRK1 PLCG2 HFE FBXW4 TP73 SESN3 CRTC1 BEST1 CDC6 CD163 KCNJ12 NR1H4 ABCD2 PTPA CSF1 SERPINE2 CD69 MDM2 KMT2A
AGTR2 FMR1 IL10 CYP2A6 TXN BRCA2 CR2 SPTA1 IHH SREBF1 ESRRA FGFR3 WNK4 CHRM1 SELL MIR221 HSP90AA1 AKT1 PTGER4 FLI1 SGCE ANXA2 ARHGAP26 SNTA1 ADAM12
CXCR3 PAM VCAM1 DDIT3 BCR F7 TF ERG FBN1 EGLN1 PRKCA SP7 CBX3 TERT MET S1PR1 NFAM1 MIR17 EWSR1 TNXB ABCC1 CD38 ASH2L SEMA3C TTC1
ADAM15 RINT1 CHRNA7 RASSF1 NGF P2RX7 LIPC FBLN1 PDK1 PPP1R14A NHLRC1 MIR30B EFNB1 TLR3 FMNL1 RAPGEF1 SDCBP PPARGC1A GABPB1 DUX4L1 SCNN1A MIRLET7G MEN1 NRGN JPH3
FANCD2 MIR140 SLAMF6 SUPT5H MUC5AC VEGFC RIPK1 MEF2C ATG13 NLRX1 TRPV5 PRKCD NFKBIA SLC25A6 LGI1 JDP2 CDKN1B HBG1 ATF6 MIR326 TTN S100A8 MIR132 PTGS2 GZMB
SCNN1B RAC2 RAC1 IL6ST PIK3R1 PLEKHA1 APOE CD276 FOXO3 KNG1 NRAS HNF4A ITGB5 PRKCZ SAR1B MIR18A DNMT3B ERCC6 NME2 BMP2 IL3 BIRC3 CALD1 SLC25A5 FLT4
APOA2 ERCC2 CASP3 AIP CDCP1 IL12A PEBP1 SIAH2 LEF1 GJB6 ALOX5 PROM1 ZBP1 ERLEC1 TNFSF11 EHMT1 PTCRA TGFBR2 RGS4 PARP1 EIF4A2 RUNX1T1 HPGD OGT SLIT2
JAK2 DRD1 MIR19A ARHGEF17 STAR TNC PFKFB3 COMP IL7R MIR34C PTGIR MAD2L1 CBFA2T2 TNFSF13 SYTL5 GRN PEAK1 TSHR NRXN1 DRD3 F10 MIR222 ALAS1 TRPM6 MAP2K2
CUL4A EZR PAQR7 KRT17 LCE3B GAB1 SETBP1 AP4E1 BCL2L1 TP53 ARF6 CIITA FZD4 SPINT1 HMGA2 NTRK2 C1QBP GRB2 CGA BCAR1 NKX3-1 AZGP1 HCRTR2 HSPA1A KIR2DL1
SKP2 MIR181A2 CRH PLCB3 S1PR3 RSPO3 TNF SLC38A2 CATSPER1 STING1 MAP4 CHRM2 C3 RAP1A SDC1 MEP1A PRF1 GABRG3 HDAC8 CYP1A2 BCCIP KRAS KCNN4 INCENP HRAS
GMNN TLR9 NOX1 LYN FOXC1 TXNRD1 NANOG SSBP3 FRMD5 MYH8 LAMC2 CSK WNT16 RARA TWIST1 IAPP MICA STAU1 NSD2 VTN MDC1 SF3B1 AURKA LAMTOR5 POLQ
TMEM18 NOTCH2 NTHL1 TBP ROBO4 FUS SERPINC1 FCAR CA12 SMARCB1 GDF15 CRYAB DCK KLC1 NAPA SNU13 ANGPTL3 MIR372 SH2D1A MIR17HG MAP2K3 HDAC2 ITGB1 ROCK1 TCEA3
OCRL NAPSA CHEK2 GABBR2 PROCR XRCC3 LACRT BSG FKBP8 LTA CTNNB1 ESR1 WNT11 TLR2 CYP3A4 CYP2C19 GABRA2 NPM1 APC WNT4 F2R CNTFR NPPC HMOX1 RELB
RAB27A SNCA TNFRSF6B TYK2 RELA PKP2 PRKG1 TACC3 CYP7A1 NFATC2 CHGA IL21 BDKRB2 ROR2 LAMA1 IL10RA LPIN2 INSL3 IKBKG GTF2IRD1 NIPBL PROS1 CD40 CASP12 LEPR
ACE ZBTB7A PIK3CG SNAP25 ARHGEF1 HBA1 SRSF2 FURIN KRT18 NRP1 F12 PARK7 ITGB4 YWHAE MIR148B PEG3 DNM1L BUB1 GJA1 ETS2 CDH5 CD4 SORL1 TRIM5 FLT1
PRKAA1 MECP2 NCK2 MIR20A EYA1 ITGA2B ACTB CHRNB2 PTPRA CXCL1 SPAST GSTA1 DLC1 AIFM1 PCDH11Y FASLG GNRH2 CSF2RB NEK2 LSAMP STK24 FOXP3 TFAP2A RMND5A GAB2
BCL11A IL7 KRT23 DTNBP1 GRM7 FGF1 IREB2 CACNA1C OLFM3 GJA8 MSH5 CEBPB ITGB7 MYC EIF4E PRMT1 MIR373 IRF3 TNFSF13B PAX6 RIGI MAPK8 CDT1 YAP1 PLK1
PYCARD DYSF ATP6AP2 JUN CHUK LGALS3BP EIF4G1 ANGPT1 NHERF1 PCSK5 BIRC5 PHB1 MYO7A OPTN BCL2L11 GNRHR ABCB1 TNFRSF10A CLPTM1L FSHMD1A GNRH1 SDC4 MCL1 TEAD1 TLR4
GATA6 AQP3 IL2RA NRG1 TGM2 CDC14B MIR205 IGL MIR15A MAP3K8 LGALS1 RXFP2 NOTCH1 ABL1 PALS1 PGR CCND1 IL11 NEK3 HSPA4 CCND2 TFRC ATP2B1 PPP1R13L HGS
SCN5A SMO MMP14 PTGES PAFAH1B1 AR HTRA3 TBX4 DDX39B HIF1AN ENDOG DDX3X LCN2 ITPR1 RABL2B RYR2 ARSG ETS1 FASN UBD GRAP FLG VCP TSC1 SIRT4
RAD51 ERBB4 HTRA1 TFE3 CTBP1 HGF CRHR1 MEPE AKR1B1 UCN2 TLR1 FXN PTGER3 MARCKS TRAF2 SYK SP3 THBD DNM2 ZBTB16 PPARGC1B F8 ITGA2 PDK2 PAX3
COL4A1 ANXA1 CCR7 PHEX PEA15 APAF1 LHCGR MACROD1 NFKB2 PTEN SOX9 CFLAR SLC6A2 GBA1 ISG15 APH1B CUX1 DISC1 CAMP TSC2 KRT14 HDAC1 LCMT1 MED28 ABI1
IGF1R RHOB THPO EGF KDR MYO3A PAH MIR214 CXCL10 RNF41 CYP21A2 BSCL2 AFF2 HBE1 PTH1R CYP1A1 GP6 CD300LF HAVCR2 KIF6 ITGA5 ME3 OSM CASP9 NR3C1
TNFRSF14 CDC42 PSEN1 ARMS2 THBS1 CAPN1 ILK SMAP1 PRKD1 DEK CALM1 GCKR TAS1R1 CXCR2 MIR340 NR1I2 SREBF2 INPP5D PPIA MAL TMEM102 ITGAL MAF IGFBP5 HNF1A
ECD NOS1 BIK INSR ICAM1 PAK4 CD36 MEP1B COMT RSPO2 MSI2 RBP4 IL6 FGF23 PCDH19 PTK2B CXCR4 AGER CYBB C1QTNF5 CDKN2A AURKB RUVBL1 F2RL1

Gene set: involving
